Disease: thromboangiitis obliterans
Species: Caenorhabditis elegans
Database: Alliance of Genome Resources disease annotations
Description: A non-atherosclerotic, inflammatory thrombotic disease that commonly involves small and medium-sized arteries or veins in the extremities. It is characterized by occlusive THROMBOSIS and FIBROSIS in the vascular wall leading to digital and limb ISCHEMIA and ulcerations. Thromboangiitis obliterans is highly associated with tobacco smoking.
Identifier: DOID:12918
Synonyms: Buerger's disease; Buerger disease; presenile gangrene; thromboangitis obliterans
Parent terms: is a peripheral vascular disease; is a vasculitis; is a Arterial Occlusive Diseases
Evidence codes: IEA electronic annotation

Associated genes (1):
- seb-3 (G_PROTEIN_RECEP_F2_4 domain-containing protein): marker via orthology, IEA based on Crhr1 (Rno)
